PMC5358695 F4
Homo sapiens, Enrichr library PFOCR Pathways 2023

Study: PMC5358695
Set type: genes read from a pathway figure of a published paper
Resource: https://pfocr.wikipathways.org/

Genes (17):
- FCGR2B (Fc gamma receptor IIb)
- FCGR1
- IL10 (interleukin 10)
- FCGR3B (Fc gamma receptor IIIb)
- FCGR2A (Fc gamma receptor IIa)
- BAX (BCL2 associated X, apoptosis regulator)
- CD86 (CD86 molecule)
- CD28 (CD28 molecule)
- HLA-DRB1 (major histocompatibility complex, class II, DR beta 1)
- IL6 (interleukin 6)
- TNF (tumor necrosis factor)
- FCGR3A (Fc gamma receptor IIIa)
- FCGR3
- FCGR4
- FCGR1A (Fc gamma receptor Ia)
- FCGR2C (Fc gamma receptor IIc (gene/pseudogene))
- C2 (complement C2)
